Gene set: https://science.sciencemag.org/content/365/6456/eaat7693, dataset: 47a57d04565659137c0f26b29198bac4
Species: Homo sapiens
Database: Enrichr library Enrichr Users Contributed Lists 2020
Set type: gene lists contributed by users
Resource: https://maayanlab.cloud/Enrichr

Genes (1111):
AADACL4 AAK1 ABAT ABI3 ACAD8 ACAN ACBD6 ACE ACOT1 ACOT2 ACP2 ACTA1 ACTR5 ACVR2A ADAM17 ADAMTS9 ADCY2 ADD3 ADK ADO ADORA2A ADRA2C AFTPH AGAP1 AGPAT3
AJUBA AK3 AK5 AKIP1 AKR1D1 ALCAM ALDH9A1 ALLC AMBRA1 AMD1 AMIGO1 AMT ANAPC1 ANKS1A ANKS3 ANO9 ANXA1 AP1AR AP4S1 APEH APLNR APOA2 APOBEC2 APOBR APOLD1
APPL1 ARID2 ARID3A ARIH2 ARL6IP5 ARNT ARRDC3 ARVCF ASB14 ASB18 ASCC2 ASCC3 ASCL3 ASGR2 ASRGL1 ASTN1 ASXL1 ATF7IP ATG13 ATG5 ATOH7 ATP2A1 ATP7B ATP8A1 ATXN1L
ATXN2L ATXN7L2 AVPR1A AZI2 B3GALT2 B3GALT4 BACH2 BAG4 BANF2 BCAS1 BCHE BCKDHB BCL11A BCL11B BCL2L1 BDNF BEAN1 BFAR BHLHA9 BLOC1S3 BNC1 BOD1 BOD1L2 BRWD1 BSN
BTBD1 BTBD10 C1R C1RL CABP7 CACNA1C CACNB4 CACNG2 CALB1 CALY CAPZB CBLN3 CBX1 CBX3 CBX7 CC2D2B CCDC12 CCDC14 CCDC28B CCDC39 CCDC71 CCDC73 CCDC88C CCL21 CCL8
CCNJ CCNT1 CCNYL1 CCNYL2 CCNYL3 CCR6 CCT6A CD101 CD164 CD19 CD2 CD226 CD276 CD3E CD8B CD8B2 CDC37 CDC73 CDCA7 CDCP1 CDH12 CDH7 CDHR4 CDHR5 CDK5RAP3
CDKL3 CDKN2C CDPF1 CDV3 CEACAM19 CEL CELSR3 CENPT CEP57 CERS2 CHCHD3 CHGB CHRDL2 CHRNB2 CHST11 CHST3 CHSY3 CLASP2 CLASRP CLCA4 CLCN6 CLEC11A CLEC1A CLEC9A CLN3
CLPS CLRN3 CMTM3 CMTM4 CNBP CNPY2 CNR2 CNTF CNTN3 CNTN5 CNTNAP2 COG5 COG8 COL3A1 COPG1 COX19 CPA6 CPSF3 CREB3L1 CREB3L4 CRTC3 CRYGD CRYM CSRNP3 CST7
CTBP1 CTDSP1 CTSB CTSK CTSS CTTN CUL9 CYB561D1 CYP27A1 CYP2S1 CYP2W1 CYP4A11 CYP4A22 CYP4B1 CYTL1 DAG1 DALRD3 DAND5 DAPK2 DCAF4 DCAF4L1 DCAF4L2 DCBLD2 DCC DDHD2
DDIT4L DDO DDX10 DDX23 DECR1 DEF6 DEFB136 DENND4B DEPDC1B DGCR8 DGKZ DHX35 DMRT1 DMRTC2 DNAAF1 DNAH11 DNAJA4 DNAJB8 DNAJC15 DNAJC19 DNM3 DNPH1 DOHH DPEP2 DPPA2
DPY19L2 DPY19L2P1 DPY19L2P2 DPYSL4 DRAXIN DRD5 DSC3 DYNAP EBI3 ECHS1 EEF1B2 EGR1 EGR2 EIF3M EIF4G1 EIF5A EIF5AL1 ELAVL4 ELOVL7 ELP2 EMB EMG1 EML5 ENHO ENO4
ENTPD1 EPHA10 EPHA4 EPHX3 EPS8L1 ERAL1 ERGIC2 ERMN ETNPPL EVI2A EVI2B EXTL3 F11R F2 FAABTP FAAH FADS1 FADS2 FAF1 FAM184A FAM220A FAM220BP FAM222B FAM227B FAM53C
FAM76B FANCE FBF1 FBXL2 FBXO3 FBXO48 FDFT1 FEN1 FEZF1 FGF7 FGFR1 FGFRL1 FH FHAD1 FKBP15 FMO5 FNBP1L FOXC1 FOXO6 FRMD3 FRMPD2 FRMPD2B FSTL4 FTO FXR1
FXYD1 FXYD3 FZD3 FZR1 G3BP2 GAB1 GABRA4 GAK GALK1 GALNT3 GATA4 GCOM1 GDNF GEMIN2 GEN1 GFOD2 GGT5 GHRHR GIGYF2 GKAP1 GKN2 GLIPR2 GLRX2 GLYAT GNG11
GNGT2 GNL2 GOLPH3L GPATCH4 GPER1 GPN1 GPN2 GPR108 GPR15 GPR158 GPR160 GPR22 GPRC5B GPX5 GPX6 GPX7 GRHL2 GRIN1 GTF2B GTSE1 HAO2 HAPLN2 HAUS4 HAVCR1 HCN1
HDAC4 HDAC7 HELQ HERPUD1 HES7 HINT2 HNF4G HNRNPA2B1 HNRNPF HNRNPK HOMER2 HORMAD1 HORMAD2 HOXA1 HOXD1 HOXD13 HOXD3 HOXD4 HPCA HRAS HS3ST5 HSBP1 HSD17B11 HSD3B1 HSD3B2
HSDL1 HSPG2 HTR3B HTR7 HYOU1 IAH1 IDH3B IFI27 IFI27L1 IFI27L2 IFI44 IFT172 IFT27 IGFLR1 IGSF23 IL23A IL27 IL36B IMPACT ING1 INPP5B INPP5D INTS4 IP6K2 IPO8
IQGAP3 IQSEC3 IRF7 IRX6 ISCA2 ISOC2 IST1 ISY1 ISY1-RAB43 ITGAM ITGB4 IZUMO2 JAKMIP3 JMJD1C JTB KCNG1 KCNH8 KCNMB2 KCNQ2 KCNRG KCTD17 KCTD5 KDM4B KHNYN KIF13B
KIF1A KIF3B KLHDC8B KLHL41 KLK15 KLK8 KLK9 KMT2B KPNB1 KRTAP10-1 KRTAP10-10 KRTAP10-11 KRTAP10-12 KRTAP10-2 KRTAP10-3 KRTAP10-4 KRTAP10-5 KRTAP10-6 KRTAP10-8 KRTAP10-9 KRTCAP3 L3MBTL3 LAMA3 LAT LCN10
LCN6 LDB1 LDB2 LDLRAD3 LELP1 LETM2 LGI1 LGI4 LHFPL3 LHX2 LIMS2 LIN37 LIX1 LOXHD1 LPCAT3 LPXN LRCH1 LRRC18 LRRC25 LRRC32 LRRC46 LRRC55 LRRC56 LRRN2 LRRTM4
LRTM2 LSM1 LSM4 LTA4H LTBP1 LYPD3 MAD1L1 MAEA MAL MAP2K2 MAP2K7 MAP6D1 MAPRE2 MATK MBTD1 MCHR1 MDFI MDFIC MDGA2 MDH2 MDM4 MEAF6 MED29 MED4 MICAL1
MMP14 MMP7 MMS19 MPZL3 MRAP MRGPRG MROH2B MRPL19 MSH4 MSMO1 MST1 MST1L MTF1 MTHFR MTMR3 MTSS1 MTX2 MUC5B MYBPC3 MYBPHL MYLK2 MYO18A MYOG MYRF MYT1L
MYZAP NANOS3 NBN NCF2 NCKIPSD NDC80 NDST1 NDUFAF2 NDUFB9 NDUFS1 NEDD1 NEFH NEGR1 NEIL2 NEK3 NEK5 NEK7 NES NEU3 NF2 NFATC2IP NFE2L1 NFE2L3 NFYA NGEF
NICN1 NIP7 NIPBL NKD2 NKPD1 NKX2-2 NMNAT1 NMNAT3 NMRK1 NMUR1 NOLC1 NOP56 NOS2 NOTCH3 NOVA1 NPAS2 NPAS3 NPC1L1 NPC2 NPEPPS NPPA NPSR1 NPVF NR0B2 NR4A1
NRBF2 NRBP1 NRG3 NRIP3 NSMCE4A NTN1 NTN5 NUB1 NUBPL NUCLEOLIN NUDC NUDT9 NUPR1 NXPH1 OARD1 OCM OCM2 ODC1 OR10A4 OR10J1 OR10Q1 OR11H6 OR1E1 OR1E3 OR2B2
OR2F1 OR2F2 OR2M2 OR2M3 OR2M5 OR2M7 OR4A5 OR4A8 OR51E1 OR52I1 OR52I2 OR5AK2 OR5AK3P OR5B2 OR6B1 OR6C76 OR6K2 OR7A10 OR7A17 OR7C1 OR7C2 ORC4 OSBP2 OTP OVCA2
OXGR1 P2RX3 P4HTM PA2G4 PAG1 PAH PAN2 PAOX PAPOLA PARD3B PARD6A PARN PARP16 PARVA PAX5 PCDH15 PCLO PCNT PCOLCE2 PCSK7 PDCD1 PDCD6IP PDE8A PDE9A PDF
PDIA6 PDLIM2 PDP1 PEAR1 PECR PELI2 PEX16 PFN2 PGPEP1 PGS1 PHB2 PHC3 PHOSPHO2 PHRF1 PIK3C2A PIK3CD PIK3R6 PIPOX PITPNM3 PKP1 PLA2G10 PLA2G4C PLAUR PLCD4 PLCZ1
PLD1 PLD5 PLEKHA7 PLXNC1 PMEPA1 PMF1 PMF1-BGLAP PMM2 PMP2 PNLIPRP1 PNN POLR2A POLR2M POM121L2 POMGNT2 POMT1 PPARA PPARD PPFIA2 PPIL2 PPIL6 PPM1N PPP1R12C PPP1R16B PPP1R37
PPP1R3A PPP2CA PPRC1 PRCP PREP PRIM2 PRKAR2A PRKCD PRKD1 PRKG1 PRMT5 PRMT6 PRPF18 PRPF3 PRRC2B PRSS35 PRUNE2 PSCA PSD2 PSMA5 PSMA8 PTDSS2 PTER PTPN1 QRICH1
RAB11B RAB12 RAB21 RAB38 RAB43 RAB5B RABEP2 RABGGTB RAD50 RAD51AP2 RAE1 RAG1 RANBP1 RAP2A RASD2 RASGEF1B RASSF7 RBAK RBBP8 RBM43 RBM45 RDH16 RECK REEP3 REEP5
REM1 REM2 RFC3 RGS16 RHOA RHOH RNF148 RNF169 RNF187 RNF2 RNH1 ROBO1 ROR2 RPL10A RPL12 RPRD2 RPRM RPS10 RPS14 RPS18 RPS23 RPS26 RPS26P11 RPS6KA5 RRP7A
RRP7BP RSPO1 RSPO4 RTN1 RTN2 RUNX1 RYK S100PBP SACK1D SACM1L SBK1 SC5D SCAF11 SCAF8 SCN2A SDC1 SDCCAG8 SDE2 SEC11C SEC23A SECISBP2L SEL1L3 SEMA3A SEMA4D SERPINA1
SERPINA6 SERPINB12 SERPINE2 SETDB1 SEZ6 SF1 SFMBT2 SGTB SH2B1 SHISA3 SIGLEC10 SIGLEC11 SIGLEC16 SIX4 SLA SLC12A3 SLC12A4 SLC12A7 SLC15A5 SLC17A6 SLC22A16 SLC25A20 SLC25A46 SLC26A6 SLC29A2
SLC2A8 SLC2A9 SLC30A9 SLC31A1 SLC35F4 SLC36A1 SLC36A3 SLC37A4 SLC38A1 SLC38A10 SLC39A1 SLC39A14 SLC39A6 SLC44A5 SLC45A3 SLC9A2 SLCO2B1 SLCO6A1 SMARCAD1 SMARCAL1 SMARCD3 SMC2 SMC6 SMCHD1 SMCO2
SMIM15 SMIM8 SMPD2 SMYD1 SNAP29 SNAP91 SNAPIN SNIP1 SNRPB2 SNRPC SNX29 SNX29P2 SNX8 SOCS4 SOD1 SORCS2 SORT1 SOX21 SOX5 SP140 SP140L SP3 SP8 SPAST SPCS2
SPNS1 SPO11 SPRYD7 SPTY2D1 SRBD1 SRC SRF SRFBP1 SRP19 SSR2 ST3GAL6 STAT4 STEAP4 STK31 STK36 STRAP STX11 STX6 STYXL1 SULT1A1 SULT1A2 SULT1A3 SULT1A4 SUOX SUSD4
SYPL2 TAF11 TAF6 TANC2 TARS2 TAS2R16 TBC1D5 TCF4 TCTA TCTN2 TDG TDRD5 TEAD3 TERF2 TESPA1 TET2 TEX22 TGS1 THAP2 THBS2 THNSL1 THRB THYN1 TIAL1 TIFA
TIMD4 TIMM8B TIMP4 TKTL2 TLL1 TLR4 TM6SF1 TM9SF4 TMED4 TMED5 TMEM132E TMEM167B TMEM177 TMEM178A TMEM217 TMEM217B TMEM232 TMEM258 TMEM41B TMEM51 TMEM54 TMEM74B TMEM9B TMF1 TMPRSS15
TMPRSS5 TMPRSS7 TNFRSF10A TNFRSF10B TNFRSF10C TNFRSF10D TNFRSF13B TNFRSF8 TNIK TPD52L3 TPM1 TPX2 TRAPPC6A TRAPPC6B TREML2 TREML4 TREX1 TRIM11 TRIM13 TRIM16 TRIM16L TRIM17 TRIM56 TRIM6 TRIM65
TRIO TRMT2A TRMU TRPC1 TRPM6 TSLP TSTD1 TTBK1 TTC14 TTC21B TTC24 TTC38 TTC39A TTC39C TTC8 TTLL4 TUBA3C TUBA3D TUBGCP2 TUFM U2AF1L4 UAP1 UBE2B UBP1 UCHL5
UCK2 UCP2 UCP3 UGT2A1 UGT2A2 UHMK1 UHRF2 UNC5D UNK UPB1 UPK1A UPK2 UPK3B UPP1 UQCR10 URM1 USO1 USP19 USP28 USP37 USP4 UTP14A UTP14C UTRN UVSSA
VAX1 VEGFA VIL1 VIT VPREB3 VPS4A VPS52 VRK2 VRK3 VSNL1 VWA5B1 WBP1L WBP2 WDFY4 WDR36 WDR6 WDR86 WHAMM WNT9B WWTR1 XRRA1 YIPF1 YPEL1 YWHAQ ZBTB24
ZBTB7A ZDHHC18 ZDHHC6 ZDHHC8 ZFHX3 ZFP41 ZFP82 ZFP91 ZFPM1 ZKSCAN3 ZKSCAN4 ZMAT5 ZNF142 ZNF143 ZNF205 ZNF213 ZNF23 ZNF24 ZNF397 ZNF423 ZNF426 ZNF473 ZNF511 ZNF512 ZNF521
ZNF536 ZNF652 ZNF76 ZNF784 ZNF804A ZNF821 ZNF880 ZSCAN12 ZSCAN30 ZW10 ZXDC
